Cell type: M1 macrophage, Undefined, Melanoma
Species: Mus musculus
Database: CellMarker 2.0
Cell Ontology: CL:0000863
Papers: Phosphoinositide-Binding Protein TIPE1 Promotes Alternative Activation of Macrophages and Tumor Progression via PIP3/Akt/TGFβ Axis. Cancer research 2022 (PMID 35135809)
Tissue: Undefined
Condition: Melanoma

Marker genes (4):
- Nos2 (nitric oxide synthase 2, inducible): reported as iNOS; experiment (PMID 35135809)
- Tnf-α: experiment (PMID 35135809)
- Il6 (interleukin 6): reported as Il-6; experiment (PMID 35135809)
- Il2 (interleukin 2): reported as Il-2; experiment (PMID 35135809)
